# xanthophyll metabolic process

Organism: Arabidopsis thaliana
Source: Gene Ontology annotations
Aspect: biological process
Evidence codes: IMP mutant phenotype; TAS traceable author statement

The chemical reactions and pathways involving xanthophylls, oxygen-containing carotenoids.

Genes annotated directly (3):
- ABA4 (abscisic acid (aba)-deficient 4): acts upstream of or within, IMP PMID:17470058
- NPQ1 (non-photochemical quenching 1): acts upstream of or within, TAS PMID:11058750
- VTE1 (tocopherol cyclase, chloroplast / vitamin E deficient 1 (VTE1) / sucrose export defective 1 (SXD1)): acts upstream of or within, IMP PMID:16258032

Further genes annotated to more specific terms (14):
- ABA1 (zeaxanthin epoxidase (ZEP) (ABA1))
- ANTR2 (Major facilitator superfamily protein)
- AT1G28100 (uncharacterized protein)
- AT2G21860 (violaxanthin de-epoxidase-like protein)
- AT3G24200 (FAD/NAD(P)-binding oxidoreductase family protein)
- BETA-OHASE 1 (beta-hydroxylase 1)
- BETA-OHASE 2 (beta-carotene hydroxylase 2)
- CCD1 (carotenoid cleavage dioxygenase 1)
- CCD7 (carotenoid cleavage dioxygenase 7)
- CCD8 (carotenoid cleavage dioxygenase 8)
- CYP97A3 (cytochrome P450, family 97, subfamily A, polypeptide 3)
- LUT2 (Lycopene beta/epsilon cyclase protein)
- LYC (lycopene cyclase)
- RIF10 (polyribonucleotide nucleotidyltransferase)

Identifier: GO:0016122
Synonyms: xanthophyll metabolism
Parent terms: is a carotenoid metabolic process
Child terms with annotated genes: xanthophyll cycle (3); xanthophyll biosynthetic process (10); xanthophyll catabolic process (3)
